Organism: Danio rerio
Source: ZFIN single-gene phenotypes, by affected structure or process
Aspect: biological process

Genes whose perturbation gives this phenotype (4):
- fn1a (fibronectin 1a): (disrupted) fn1a<tl43c/tl43c> ZDB-PUB-121102-42
- ptk2ab (protein tyrosine kinase 2ab): (disrupted) WT + MO1-ptk2ab ZDB-PUB-121102-42
- vps45 (vacuolar protein sorting 45 homolog): (process quality) vps45<rw341/rw341> ZDB-PUB-181017-4
- itga5 (integrin subunit alpha 5): (disrupted) itga5<kt451/kt451> ZDB-PUB-121102-42

Phenotype: lens fiber cell morphogenesis
The process in which the structures of a lens fiber cell are generated and organized. This process occurs while the initially relatively unspecialized cell is acquiring the specialized features of a lens fiber cell. A lens fiber cell is any of the elongated, tightly packed cells that make up the bulk of the mature lens in a camera-type eye.
Identifier: GO:0070309
Synonyms: lens fiber cell morphogenesis during differentiation; lens fibre cell morphogenesis
Parent terms: is a cell morphogenesis; part of lens morphogenesis in camera-type eye; part of lens fiber cell development
